Organism: Homo sapiens
Source: GenCC gene-disease validity submissions

Genes (1):
- SLC22A5 (solute carrier family 22 member 5): definitive (autosomal recessive, Ambry Genetics); definitive (autosomal recessive, ClinGen) PMID:9685390 PMID:9837751; strong (autosomal recessive, Labcorp Genetics (formerly Invitae)) PMID:9916797; definitive (autosomal recessive, Myriad Women's Health); 4 more

Disease: systemic primary carnitine deficiency disease
Identifier: MONDO:0008919
